# DBTRG-05MG

Organism: Homo sapiens
Source: Enrichr library DepMap CRISPR GeneDependency CellLines 2023
Set type: genes whose CRISPR knockout reduces the fitness of a cancer cell line
Resource: https://depmap.org/

Genes (408):
ABHD13, ACACA, ACD, ACTA1, ADAT2, ADAT3, ADH5, ADRM1, AHCYL1, AIMP2, AKR1B15, AMBN, ANKIB1, ANKRD65, AP2B1, AQP12B, AQP7, ARHGEF5, ARID1A, ARL10, ARMC6, ARPC2, ATIC, ATMIN, ATP23,
ATP5MC1, ATP5ME, ATP5MG, ATXN10, BAP1, BAZ1B, BBLN, BHLHA15, BLTP2, BRAP, BRAT1, BRD1, BRI3, BRMS1, BRPF1, C16orf90, CAMLG, CBX1, CCDC12, CCDC137, CCDC25, CD276, CDC42EP2, CDC42SE1, CDK6,
CENPP, CHD1, CIRSR, CIT, CITED4, CIZ1, CLDN6, CNN2, COASY, COG6, COP1, COX6B1, CPAMD8, CPOX, CTDNEP1, CUL2, CXADR, CXCL1, CYB5B, CYB5R4, DAP, DARS2, DAXX, DAZAP1, DCTN1,
DDA1, DDIT3, DDRGK1, DDX1, DDX50, DET1, DICER1, DLG5, DLST, DNAJA1, DNAJB6, DNAJC2, DNLZ, DPH2, DROSHA, DUXA, E2F1, E2F3, EAF1, EEF1A1, EEFSEC, EGLN1, EHMT1, EIF1AY, EIF3K,
EIF4H, ELAVL1, ELOF1, ERCC6L, EXOC2, FAAP100, FAAP20, FAAP24, FAHD2A, FAM120A, FANCD2, FASN, FCGR1A, FCHO2, FERMT2, FLII, FOSL1, FOXK1, GATAD2A, GCSH, GET1, GET4, GLI1, GLRX3, GON4L,
GOT2, GRID2IP, GSDMD, H1-2, H2AC8, H2BC26, H3-4, H3C11, H3C7, H4C9, HAPSTR1, HEATR3, HIKESHI, HNRNPA2B1, HORMAD1, HOXD13, HSD17B12, HSF1, HSP90AB1, HSPA14, HUS1, IDH3A, IFITM2, IGHMBP2, ILK,
IMPDH2, INHBE, INTS4, IPO4, IPPK, IRF2BP2, IRS2, ITGAV, ITGB5, JUN, KATNB1, KDM8, KHSRP, KIAA2013, KIF14, KIF18B, KLF16, KLHDC8A, KMT5B, KNTC1, KPNA4, KPNA6, KRT6B, KRT8, KRTAP10-9,
KRTAP21-1, KRTAP5-1, KRTAP5-3, KRTAP9-6, LAGE3, LCE1B, LCE1F, LCE2C, LEMD2, LENEP, LENG1, LGALS9, LIMD2, LIN7C, LLPH, LMNA, LSM12, LSM14A, LST1, MANF, MAP2K1, MAPK1, MAPK15, MAST2, MBNL1,
MBTD1, MCCD1, MCMBP, MDM2, MEAF6, MED25, METTL1, MICOS10, MIOS, MKRN1, MMP25, MPHOSPH6, MRE11, MRPL28, MSL1, MTRF1L, MUC20, MYB, MYG1, MYZAP, MZF1, NAA38, NACA2, NAF1, NCKAP1,
NDE1, NDUFA9, NDUFB1, NFASC, NIPBL, NONO, NPM1, NR2C2AP, NT5DC1, NUDT16L1, NUP35, ORC3, PAEP, PARN, PCNX3, PDCD5, PDCL3, PDE12, PDE6G, PEA15, PEX1, PHF12, PIAS4, PIGC, PIGS,
PIK3R4, PLEC, PNKP, POC5, POLR1G, POM121, POT1, PPA2, PPM1D, PPP6C, PRDM10, PREPL, PRG4, PRKAR1A, PRRC2A, PSG3, PSG5, PSTK, PTBP1, PTK2, PTPRE, PTTG1, PYURF, RAB1A, RANBP1,
RANBP3, RBBP7, RBM4B, RBSN, RDM1, RHBDF1, RHOA, RHOC, RHOF, RNASEH2A, RNASEK, RNF168, RNF214, RPIA, RPL13A, RPL15, RPL21, RPL23A, RPL35A, RPL36A, RPL6, RPL7L1, RPP25L, RPRD1B, RPS10,
RPS2, RPSA, RRN3, RRP36, RTRAF, RTTN, SAFB, SCYL1, SDHB, SEC62, SEL1L, SEPHS2, SET, SETD5, SETDB1, SFTA2, SFTPA1, SINHCAF, SLC25A5, SLC33A2, SLC3A2, SLC7A1, SLC7A5, SLX4, SLX9,
SMCHD1, SMG1, SMIM3, SMPD4, SNRPD3, SOCS3, SOWAHC, SOX3, SPRR1B, SRRM2, STARD7, STN1, SUMO2, SUZ12, SVBP, SYNCRIP, TACC3, TADA2A, TAF1D, TBC1D10B, TBC1D10C, TDG, TDP2, TEAD1, TEDC1,
TEN1, THAP5, TIMM50, TIPRL, TMEM167A, TNS3, TOR2A, TPRKB, TRAPPC13, TRIM61, TRIP13, TRMT6, TRMT61A, TSEN34, TUBB2B, TUBB4B, TUBD1, TUBE1, UBA5, UBE2O, UBE2S, UBIAD1, UFM1, UNC50, USP1,
USP17L10, UTP14A, VCF2, VCL, VMA21, VPS45, VPS4A, VPS52, WDR26, WDR36, WDR48, WDR59, WDR70, WDR73, WWTR1, XRCC2, XYLT2, YEATS2, YWHAG, YWHAZ, ZC3H10, ZEB2, ZFC3H1, ZFX, ZNF236,
ZNF273, ZNF468, ZNF593, ZNF658, ZNF730, ZNF91, ZSCAN18, ZWILCH
